Organism: Homo sapiens
Source: miEAA, miRPathDB GO Biological process mature

microRNAs (6):
hsa-miR-125b-1-3p hsa-miR-196b-3p hsa-miR-410-3p hsa-miR-490-5p hsa-miR-505-5p hsa-miR-92a-3p

microRNA set: negative regulation of DNA biosynthetic process
